Organism: Homo sapiens
Source: Harmonizome dataset Kinase Library Tyrosine Kinome Atlas
Set type: kinase
Association: substrate-kinase associations from high-thorughput and low-thoroughput phosphoproteomics data
Measurement: protein expression by mass spectrometry

Genes (100):
SYNCRIP, MRPS27, TRPC6, SEC14L3, SEC14L2, SLC12A5, DCTN4, N4BP3, PSMB4, ZNF598, LRBA, KLRF2, GTF2F2, PIK3C2A, GPATCH11, MCEMP1, IRS4, F5, MCC, LSM14B, PDCD5, RABL6, ARHGAP30, ABCC2, PPP2CA,
THEMIS2, MFAP1, IRS1, RCN2, CENPE, MYL12B, SIGLEC10, KCNN1, EIF1B, EIF1, PDCD1, GUCY1B1, RAC1, PLXDC2, EHD4, KCTD12, GCSAML, INPP4B, EML4, PADI2, PDS5B, DNAJC2, CEP170B, EIF3I, TLK1,
SH2D3C, TRIOBP, KCNJ4, DLG2, MELK, PPBP, COPB2, TNN, KRT9, ACE2, SH2D1B, SLITRK6, DPF2, IKZF3, PTPN7, PM20D2, VSTM4, NYAP2, GAPT, TRPV2, IPO8, GREB1, KTN1, STAMBPL1, NAALADL2,
HP1BP3, DENND2B, FXR1, ALOX5, RALGPS2, PARD6B, DYNC1LI2, MUC16, DNAJC13, PTPRA, ROS1, NDUFS6, MS4A2, PRIM2, FGFR2, CALML5, TGOLN2, TLK2, RBM8A, NAV1, MRTFB, YEATS2, LURAP1L, JAG1, SIGLEC9

Set: IRR
